Gene list: Pineal Germinoma
Species: Homo sapiens
Database: Harmonizome dataset DisGeNET Gene-Disease Associations
Link: https://www.disgenet.org/browser/0/1/0/C0854912
Set type: disease
Association: gene-disease associations curated from genetic association studies
Measurement: genetic association by data aggregation from genome-wide association and other genetic association studies

Genes (14):
- APC (APC regulator of Wnt signaling pathway)
- CALCR (calcitonin receptor)
- CALR (calreticulin)
- CD163 (CD163 molecule)
- CGA (glycoprotein hormones, alpha polypeptide)
- CGB3 (chorionic gonadotropin subunit beta 3)
- CGB5 (chorionic gonadotropin subunit beta 5)
- CGB8 (chorionic gonadotropin subunit beta 8)
- CSF2 (colony stimulating factor 2)
- CTNNB1 (catenin beta 1)
- KIT (KIT proto-oncogene, receptor tyrosine kinase)
- LAMC2 (laminin subunit gamma 2)
- PDPN (podoplanin)
- SLC6A8 (solute carrier family 6 member 8)
